Benzyl-(2-phenyl-quinazolin-4-yl)-amine
Homo sapiens, DSigDB

Evidence: PubChem bioassay activity

Targets (2):
- IL1B (interleukin 1 beta)
- GBA1 (glucosylceramidase beta 1): Potency 10.0673 uM
